Organism: Mus musculus
Source: DIANA-TarBase v9

Targets supported by HITS-CLIP (353):
A1cf, Aadat, Abca2, Abcc2, Abhd15, Abl2, Ablim1, Acad11, Acadm, Acsf2, Actn2, Actr10, Adck1, Add3, Adgrf5, Adhfe1, Adissp, Aff4, AI661453, Akap13, Akr1c12, Alas1, Alas2, Aldh2, Aldh6a1,
Ankib1, Ap1b1, Apob, Arhgap1, Arid5b, Asap1, Atg3, Atg7, Atp5f1a, Atp5f1c, Atp6v0d1, Atp6v1a, Atrn, Atrx, Atxn10, Atxn2l, Auts2, Bcl2l13, Bhlhe40, Bltp3b, Brd4, Camta2, Cand1, Caprin1, Casz1,
Cbx5, Ccdc9, Cdkn1b, Cemip2, Cep85, Cfi, Chd1, Clta, Cltc, Cobll1, Cog4, Commd1b, Copa, Coq6, Corin, Cox10, Cpsf3, Cramp1, Crot, Ctnnal1, Ctnnb1, Cul3, Cystm1, Daam1, Dap,
Dclre1b, Dcp2, Dcph1, Ddah2, Ddo, Ddx5, Def8, Dennd5a, Dgat2, Dhrs7, Dicer1, Dip2b, Dld, Dnaaf5, Dst, Dusp16, Dync1h1, Dync2i2, Dynll2, Dynlrb1, Ecpas, Edc3, Edrf1, Eef2, Egfr,
Ehbp1l1, Ehd4, Elof1, Epha4, Ephx1, Epn1, Erbb3, Etfa, Fads6, Fam193a, Fam8a1, Fam98a, Fbxo21, Fbxo31, Fbxo6, Fcgrt, Flnc, Fosb, Frmd5, Fto, Gadd45g, Gars1, Gcn1, Gja4, Gjb1,
Gls, Glul, Glyr1, Gm20547, Golph3, Grsf1, Gys2, H2-Aa, Hapstr1, Hectd1, Hipk1, Hsp90b1, Hspa4l, Hycc2, Iah1, Ide, Idh1, Igsf5, Il6st, Inppl1, Ints9, Ipo5, Irag1, Isg20l2, Itga1,
Itm2b, Ivd, Jam2, Jmjd1c, Kars1, Kdm4c, Kdm6b, Klf4, Klhl22, Kmt2c, Lifr, Lmf1, Lpgat1, Lpin1, Macf1, Mad2l2, Magi3, Malsu1, Man2a2, Manea, Mast2, Mat1a, Mb21d2, Mbip, Mdfic,
Med1, Med14, Mff, Mib1, Mical3, Mlip, Mllt6, Mmadhc, Mrpl37, Mrps5, Mtarc2, Mtss1, Myadm, Myom1, Myot, Ncoa1, Ncoa2, Nde1, Ndrg2, Ndufa11, Nedd4, Neurl4, Ninj1, Nrf1, Nt5dc1,
Nucb2, Ogdh, Onecut2, Orc3, Osbpl1a, Otud4, Oxr1, Pafah1b2, Pak2, Pank1, Pank3, Paqr9, Pdcd4, Pde2a, Pdia5, Pim3, Pip4k2c, Pklr, Pkn2, Pkp4, Plec, Pmpca, Polr1e, Polrmt, Popdc1,
Ppa2, Ppfibp2, Ppme1, Ppp2r1a, Ppp2r1b, Prickle3, Prox1, Prr3, Ptbp3, Pten, Ptpn3, Ptpra, Pum2, Purb, Qpct, Qprt, Rab10, Rab11a, Rack1, Rai14, Rars2, Rbms3, Retreg1, Rgs4, Rhobtb1,
Rhot1, Rimkla, Rnf144b, Rnf181, Rnf6, Rpap1, Rubcn, Ryr2, Sar1a, Scfd1, Sec24a, Secisbp2, Sema4g, Senp5, Sept2, Septin2, Sfxn1, Sgcb, Sgsh, Sh2b3, Sigmar1, Slc11a1, Slc16a1, Slc25a51, Slc3a1,
Slk, Smcr8, Smg7, Smu1, Snrnp200, Sorbs1, Srr, Srrm1, Srrm2, Stk25, Strn, Susd6, Tab2, Tab3, Tbc1d20, Tbc1d8b, Tcf12, Tead4, Tent5c, Tfg, Tlcd4, Tln1, Tmed4, Tmem128, Tmem245,
Tmem64, Tmod1, Tmsb10, Tmx4, Tnrc6b, Tns3, Tom1l2, Tpp2, Trap1, Trim23, Trp53inp2, Trpc4ap, Trpm7, Tsc22d3, Tsg101, Tshz1, Tspan4, Ttc39c, Ttn, Tuba4a, Uba3, Ubap2, Ube2e1, Ube2r2, Ube2w,
Ube2z, Ubtf, Uckl1, Ugcg, Uqcrc1, Uqcrc2, Uso1, Usp24, Usp33, Utp20, Vac14, Virma, Vma12, Vps29, Wac, Wapl, Wdr11, Xiap, Ywhaz, Yy1, Zbtb38, Zfp971, Zhx1, Zhx3, Zmiz1,
Znfx1, Zswim5, Zzef1

Targets supported by HITS-CLIP, qCLASH (1):
- Cdk13 (cyclin dependent kinase 13)

Targets supported by qCLASH (7):
- Col3a1 (collagen, type III, alpha 1)
- Decr2 (2-4-dienoyl-Coenzyme A reductase 2, peroxisomal)
- Dlx6 (distal-less homeobox 6)
- Gm21833
- mt-Nd4 (NADH dehydrogenase 4, mitochondrial)
- Rnf139 (ring finger protein 139)
- Tmem38b (transmembrane protein 38B)

microRNA: mmu-miR-143-3p
